GPIHBP1
Homo sapiens, miEAA, miRTarBase mature

microRNAs (13):
hsa-miR-552-3p, hsa-miR-4516, hsa-miR-4434, hsa-miR-3165, hsa-miR-5703, hsa-miR-335-5p, hsa-miR-1197, hsa-miR-513a-5p, hsa-miR-6880-5p, hsa-miR-1178-3p, hsa-miR-4531, hsa-miR-8080, hsa-miR-8071
